Organism: Mus musculus
Source: Gene Ontology annotations
Aspect: biological process
Evidence codes: IDA direct assay; IEA electronic annotation; IGI genetic interaction; IMP mutant phenotype; ISO sequence orthology; ISS sequence or structural similarity

Genes annotated directly (10):
- Ppp3ca (protein phosphatase 3, catalytic subunit, alpha isoform): involved in, IGI with UniProtKB:P61296 PMID:24161931; IGI with RNAcentral:URS0000021B51_10090 PMID:24657879
- Rock2 (Rho-associated coiled-coil containing protein kinase 2): involved in, IMP (part of regulation of angiotensin-activated signaling pathway) PMID:28679962; ISO; IEA
- Adra1a (adrenergic receptor, alpha 1a): acts upstream of or within, IDA PMID:27994061 | involved in, IEA; ISO
- Pde9a (phosphodiesterase 9A): involved in, IMP PMID:25799991
- Becn1 (beclin 1, autophagy related): acts upstream of or within, IMP PMID:27994061
- Mtpn (myotrophin): involved in, ISS; ISO; IEA
- Ptk2 (PTK2 protein tyrosine kinase 2): acts upstream of or within, IDA PMID:27994061
- Pde5a (phosphodiesterase 5A, cGMP-specific): involved in, IMP PMID:19127022
- Bmp10 (bone morphogenetic protein 10): involved in, ISO; IEA
- Twf1 (twinfilin actin binding protein 1): involved in, IDA (occurs in regular ventricular cardiac myocyte) PMID:20571053

Genes annotated directly: involved in, IEA; ISO (6):
Hand2 Igf1 Edn1 Rock1 Mef2a Slc9a1

Genes annotated directly: involved in, ISO (11):
Mrtfa, Adcy10, Cdk9, Agt, Adra1b, Ece1, Myocd, Gsn, Adk, Nfatc3, Mef2c

Genes annotated directly: involved in, ISS; ISO (4):
Prkca, Camk2d, Parp1, Nr4a3

Further genes annotated to more specific terms (17):
Adrb1, Akap6, Ccn4, Ddx39b, Ep300, Fdps, Hamp, Hamp2, Mtor, Nr3c1, Parp2, Pin1, Pin1rt1, Sirt1, Slc25a4, Trip10, Trpc3

GO term: positive regulation of cardiac muscle hypertrophy
Any process that increases the rate, frequency or extent of the enlargement or overgrowth of all or part of the heart due to an increase in size (not length) of individual cardiac muscle fibers, without cell division.
Identifier: GO:0010613
Parent terms: is a regulation of cardiac muscle hypertrophy; is a positive regulation of muscle hypertrophy
Regulates: positively regulates cardiac muscle hypertrophy
Child terms with annotated genes: positive regulation of cell growth involved in cardiac muscle cell development (18); positive regulation of cardiac muscle hypertrophy in response to stress (2)
